autoimmune thyroiditis
Danio rerio, Alliance of Genome Resources disease annotations

An autoimmune disease of endocrine system that involves inflammation located in thyroid gland caused by the immune system reacting against its own tissues.

Identifier: DOID:7188
Synonyms: lymphocytic thyroiditis; lymphomatous thyroiditis
Parent terms: is a autoimmune disease of endocrine system; is a thyroiditis
Evidence codes: IEA electronic annotation

Associated genes (39):
- mhc2daa (major histocompatibility complex class II DAA gene): implicated via orthology, IEA based on HLA-DQA1 (Hsa)
- tg (thyroglobulin): implicated via orthology, IEA based on TG (Hsa), Tg (Rno); IEA based on TG (Hsa)
- lrp2b (low density lipoprotein receptor-related protein 2b): implicated via orthology, IEA based on LRP2 (Hsa)
- si:busm1-194e12.8 (si:busm1-194e12.8): implicated via orthology, IEA based on HLA-DQA1 (Hsa); IEA based on HLA-DRA (Hsa)
- ifng1r (interferon gamma related): implicated via orthology, IEA based on IFNG (Hsa)
- hspd1 (heat shock protein family D (Hsp60) member 1): marker via orthology, IEA based on HSPD1 (Hsa)
- mhc2d8.45b1 (major histocompatibility complex class II d8.45b1): implicated via orthology, IEA based on HLA-DQB1 (Hsa), HLA-DRB1 (Hsa)
- hbl2 (hexose-binding lectin 2): implicated via orthology, IEA based on MBL2 (Hsa)
- zfat (zinc finger and AT hook domain containing): implicated via orthology, IEA based on ZFAT (Hsa)
- gjb1a (gap junction protein beta 1a): marker via orthology, IEA based on Gjb1 (Rno)
- cd40 (CD40 molecule, TNF receptor superfamily member 5): marker via orthology, IEA based on CD40 (Hsa)
- il6 (interleukin 6 (interferon, beta 2)): implicated via orthology, IEA based on IL6 (Hsa)
- mhc2dbb (major histocompatibility complex class II DBB gene): implicated via orthology, IEA based on HLA-DQB1 (Hsa), HLA-DRB1 (Hsa)
- mhc2dga (major histocompatibility complex class II DGA gene): implicated via orthology, IEA based on HLA-DQA1 (Hsa); IEA based on HLA-DRA (Hsa)
- mbl2 (mannose binding lectin 2): implicated via orthology, IEA based on MBL2 (Hsa)
- mhc2dgb (major histocompatibility complex class II DGB gene): implicated via orthology, IEA based on HLA-DQB1 (Hsa), HLA-DRB1 (Hsa)
- tlr3 (toll-like receptor 3): marker via orthology, IEA based on TLR3 (Hsa)
- cd28 (CD28 molecule): implicated via orthology, IEA based on CTLA4 (Hsa)
- psmb9b (proteasome 20S subunit beta 9b): implicated via orthology, IEA based on PSMB9 (Hsa)
- ptpn22 (protein tyrosine phosphatase non-receptor type 22): implicated via orthology, IEA based on PTPN22 (Hsa)
- tshr (thyroid stimulating hormone receptor): implicated via orthology, IEA based on TSHR (Hsa)
- tbx21 (T-box transcription factor 21): marker via orthology, IEA based on Tbx21 (Rno)
- gja1b (gap junction protein alpha 1b): marker via orthology, IEA based on Gja1 (Rno)
- gjb8 (gap junction protein beta 8): marker via orthology, IEA based on Gjb2 (Rno)
- esr2a (estrogen receptor 2a): implicated via orthology, IEA based on ESR2 (Hsa)
- hbl4 (hexose-binding lectin 4): implicated via orthology, IEA based on MBL2 (Hsa)
- zgc:123107 (zgc:123107): implicated via orthology, IEA based on HLA-DRA (Hsa); IEA based on HLA-DQA1 (Hsa)
- fas (Fas cell surface death receptor): marker via orthology, IEA based on FAS (Hsa)
- gata3 (GATA binding protein 3): marker via orthology, IEA based on Gata3 (Rno)
- hbl1 (hexose-binding lectin 1): implicated via orthology, IEA based on MBL2 (Hsa)
- mhc2dcb (major histocompatibility complex class II DCB gene): implicated via orthology, IEA based on HLA-DQB1 (Hsa), HLA-DRB1 (Hsa)
- cat (catalase): marker via orthology, IEA based on CAT (Hsa)
- esr2b (estrogen receptor 2b): implicated via orthology, IEA based on ESR2 (Hsa)
- lrp2a (low density lipoprotein receptor-related protein 2a): implicated via orthology, IEA based on LRP2 (Hsa)
- mhc2dab (major histocompatibility complex class II DAB gene): implicated via orthology, IEA based on HLA-DQB1 (Hsa), HLA-DRB1 (Hsa)
- psmb9a (proteasome 20S subunit beta 9a): implicated via orthology, IEA based on PSMB9 (Hsa)
- cd40lg (CD40 ligand): marker via orthology, IEA based on CD40LG (Hsa)
- ifng1 (interferon gamma 1): implicated via orthology, IEA based on IFNG (Hsa) | marker via orthology, IEA based on Ifng (Rno)
- icam3 (intercellular adhesion molecule 3): marker via orthology, IEA based on ICAM1 (Hsa)
